Organism: Gallus gallus
Source: miRDB v6.0
Method: targets predicted by MirTarget, scored from 50 to 100; a score above 80 is most likely real

Predicted targets, score 80 to 90 (23):
KBTBD3, FBXO30, PEDS1, BACH1, BNIP3L, AGO1, AEBP2, GPR6, FAM131B, SMURF2, ZNF628, FBXL3, EPB41L1, LOC420808, SELENOI, MAP3K1, TRAPPC8, LOC769000, ZNF367, CDKN2C, SH3BP4, EPHA7, NEXMIF

Predicted targets, score 90 to 100 (15):
- NUP58 (nucleoporin 58)
- FRYL (FRY like transcription coactivator)
- NEDD9 (neural precursor cell expressed, developmentally down-regulated 9)
- CTR9 (CTR9 homolog, Paf1/RNA polymerase II complex component)
- ERI1 (exoribonuclease 1)
- PHF2 (PHD finger protein 2)
- DCP1A (decapping mRNA 1A)
- PHC3 (polyhomeotic homolog 3)
- PIK3R5 (phosphoinositide-3-kinase regulatory subunit 5)
- MBOAT2 (membrane bound O-acyltransferase domain containing 2)
- STK4 (serine/threonine kinase 4)
- ATP6V1C2 (ATPase H+ transporting V1 subunit C2)
- EPHA5 (EPH receptor A5)
- INPP5K (inositol polyphosphate-5-phosphatase K)
- PPP2R5A (protein phosphatase 2 regulatory subunit B'alpha)

Transcript models since retired from RefSeq, score 80 or more (15):
- XM_001233571
- XM_004936780
- XM_015293946
- XM_015293948
- XM_015293959
- XM_015293965
- XM_015293969
- XM_015293976
- XM_015293980
- XM_015293985
- XM_015294008
- XM_015294493
- XM_015296363
- XM_015298876
- XM_419201

microRNA: gga-miR-12240-3p
